ZNF76 (Homo sapiens): relations recorded in curated interaction databases

ZNF76 interacts with ACAT2 (IntAct/BioGRID) [PMID 32296183]; ALOXE3 (IntAct/BioGRID) [PMID 32296183]; ANKRD37 (IntAct/BioGRID) [PMID 32296183]; ANTKMT (IntAct/BioGRID) [PMID 32296183]; ATP5PO (IntAct/BioGRID) [PMID 32296183]; BLZF1 (IntAct/BioGRID) [PMID 32296183]; BOLA2 (BioGRID) [PMID 32296183]; BOLA2B (BioGRID) [PMID 32296183]; C10orf55 (IntAct/BioGRID) [PMID 32296183]; C22orf15 (IntAct/BioGRID) [PMID 32296183]; C3orf36 (IntAct/BioGRID) [PMID 32296183]; CAND1 (IntAct/BioGRID) [PMID 21145461]; CCDC33 (BioGRID) [PMID 32296183]; CEACAM6 (IntAct/BioGRID) [PMID 32296183]; CEP76 (IntAct/BioGRID) [PMID 32296183]; CSN3 (IntAct/BioGRID) [PMID 32296183]; DDIT4L (IntAct/BioGRID) [PMID 32296183]; DISC1 (IntAct/BioGRID) [PMID 32296183]; ELAVL1 (BioGRID) [PMID 19322201]; ENKD1 (IntAct/BioGRID) [PMID 32296183]; EP300 (BioGRID/HPRD) [PMID 16337145]; EXOSC1 (IntAct/BioGRID) [PMID 32296183]; FAM228A (IntAct/BioGRID) [PMID 32296183]; FAM90A1 (IntAct/BioGRID) [PMID 32296183]; FCRL4 (IntAct/BioGRID) [PMID 32296183].
ZNF76 interacts with FHL2 (IntAct/BioGRID) [PMID 32296183, 33961781]; FNDC8 (IntAct/BioGRID) [PMID 32296183]; FSD2 (IntAct/BioGRID) [PMID 32296183]; GIMAP6 (BioGRID) [PMID 32296183]; GRAPL (IntAct/BioGRID) [PMID 32296183]; GRHL1 (IntAct/BioGRID) [PMID 28514442, 33961781]; HDAC1 (BioGRID/HPRD) [PMID 16337145]; HOMEZ (BioGRID) [PMID 32296183]; HUNK (IntAct) [PMID 35914814]; IKZF3 (IntAct/BioGRID) [PMID 32296183]; KCTD9 (IntAct/BioGRID) [PMID 32296183]; KLF15 (IntAct/BioGRID) [PMID 32296183]; KPNA3 (IntAct/BioGRID) [PMID 32296183]; KRT40 (IntAct/BioGRID) [PMID 32296183]; KRT75 (IntAct/BioGRID) [PMID 32296183]; L3MBTL3 (IntAct/BioGRID) [PMID 32296183]; LAP3 (IntAct/BioGRID) [PMID 32296183]; LETM1 (IntAct/BioGRID) [PMID 32296183]; LHX3 (IntAct/BioGRID) [PMID 32296183]; LHX4 (IntAct/BioGRID) [PMID 32296183]; LHX6 (IntAct/BioGRID) [PMID 32296183]; LIN37 (IntAct/BioGRID) [PMID 32296183]; LIN54 (IntAct/BioGRID) [PMID 32296183]; LMO1 (IntAct/BioGRID) [PMID 32296183]; MAGEA6 (IntAct/BioGRID) [PMID 32296183].
ZNF76 interacts with MBD3L1 (IntAct/BioGRID) [PMID 32296183]; MBD5 (IntAct/BioGRID) [PMID 32296183]; MED19 (IntAct/BioGRID) [PMID 32296183]; MFAP1 (IntAct/BioGRID) [PMID 32296183]; MORN3 (IntAct/BioGRID) [PMID 32296183]; MOV10 (BioGRID) [PMID 22658674]; MRPL12 (IntAct/BioGRID) [PMID 32296183]; MTFR1L (IntAct/BioGRID) [PMID 32296183]; MTUS2 (IntAct/BioGRID) [PMID 32296183]; MYC (BIND) [PMID 12808131]; MYL10 (IntAct/BioGRID) [PMID 32296183]; NEDD9 (IntAct/BioGRID) [PMID 32296183]; NRIP2 (IntAct/BioGRID) [PMID 32296183]; NXF1 (BioGRID) [PMID 22658674]; PIAS1 (BioGRID/HPRD) [PMID 15280358]; PMPCA (IntAct/BioGRID) [PMID 32296183]; POGZ (IntAct/BioGRID) [PMID 32296183]; PRKAR1B (IntAct/BioGRID) [PMID 32296183]; RAB3IP (IntAct/BioGRID) [PMID 32296183]; RALY (IntAct/BioGRID) [PMID 32296183]; REL (IntAct/BioGRID) [PMID 32296183]; RIGI (BioGRID) [PMID 32513696]; RNF214 (BioGRID) [PMID 32296183]; RPRD1A (IntAct/BioGRID) [PMID 32296183]; RPS21 (IntAct/BioGRID) [PMID 32296183].
ZNF76 interacts with SCNM1 (IntAct/BioGRID) [PMID 32296183]; SHMT2 (BioGRID) [PMID 22658674]; SLAIN1 (IntAct/BioGRID) [PMID 32296183]; SMAD1 (BIND/IntAct/BioGRID/HPRD) [PMID 15231748]; SNAI2 (IntAct/BioGRID) [PMID 32296183]; SPANXN3 (IntAct/BioGRID) [PMID 32296183]; SPATA8 (IntAct/BioGRID) [PMID 32296183]; SPMIP10 (IntAct/BioGRID) [PMID 32296183]; STMN3 (IntAct/BioGRID) [PMID 32296183]; TAF1 (BIND) [PMID 12808131]; TASOR2 (IntAct/BioGRID) [PMID 32296183]; TBC1D22B (IntAct/BioGRID) [PMID 32296183]; TBP (BioGRID/HPRD) [PMID 15280358, 16337145, 16522640]; TEKT5 (IntAct/BioGRID) [PMID 32296183]; TGS1 (IntAct/BioGRID) [PMID 32296183]; TNNI1 (IntAct/BioGRID) [PMID 32296183]; USP54 (IntAct/BioGRID) [PMID 32296183]; USP6 (BioGRID) [PMID 32296183]; USP7 (IntAct/BioGRID) [PMID 32296183]; VXN (IntAct/BioGRID) [PMID 32296183]; WDR83 (IntAct/BioGRID) [PMID 32296183]; YPEL3 (BioGRID) [PMID 32296183]; YTHDF1 (BioGRID) [PMID 33961781]; ZBTB1 (IntAct/BioGRID) [PMID 28514442, 33961781]; ZC2HC1C (IntAct/BioGRID) [PMID 32296183].
ZNF76 interacts with ZC4H2 (IntAct/BioGRID) [PMID 32296183]; ZMYM6 (IntAct/BioGRID) [PMID 32296183]; ZNF420 (IntAct/BioGRID) [PMID 32296183]; ZNF526 (IntAct/BioGRID) [PMID 32296183]; ZNF623 (IntAct/BioGRID) [PMID 32296183].